Organism: Homo sapiens
Source: Harmonizome dataset Pathway Commons Protein-Protein Interactions
Set type: interacting protein
Association: protein-protein associations from low-throughput or high-throughput protein-protein interaction data
Measurement: association by data aggregation

Genes (7):
LATS2 APP ELAVL1 LATS1 NRF1 NEDD4L NEDD4

Set: MOB3A
MOB kinase activator 3A.  (NCBI Entrez Gene Database, 126308)
Link: http://www.ncbi.nlm.nih.gov/gene/126308
